Organism: Homo sapiens
Source: CellMarker 2.0
Tissue: Lung
Condition: normal

Marker genes (4):
- CLCA2 (chloride channel accessory 2): experiment (PMID 33705361)
- SERPINB5 (serpin family B member 5): experiment (PMID 33705361)
- SPRR3 (small proline rich protein 3): experiment (PMID 33657410)
- LGALS7 (galectin 7): experiment (PMID 33705361)

Cell type: Squamous cell, Lung
Papers: COVID-19 immune features revealed by a large-scale single-cell transcriptome atlas. Cell 2021 (PMID 33657410) | Molecular mapping of interstitial lung disease reveals a phenotypically distinct senescent basal epithelial cell population. JCI insight 2021 (PMID 33705361)
